Hbegf
Mus musculus, miEAA, miRTarBase mature

microRNAs (2):
- mmu-miR-24-3p
- mmu-miR-340-5p
